TG(18:2(9Z,12Z)/20:1(11Z)/20:5(5Z,8Z,11Z,14Z,17Z))
Homo sapiens, Harmonizome dataset HMDB Metabolites of Enzymes

Link: http://www.hmdb.ca/metabolites/HMDB52572
Set type: metabolite
Association: protein-metabolite associations by manual literature curation
Measurement: association by literature curation

Genes (34):
APOA1, APOA4, APOA5, APOB, APOC3, APOE, CD36, CEL, CES1, CETP, CPT1A, CPT1B, CPT2, DGAT1, DGAT2, LIPA, LIPC, LIPE, LIPF, LIPG, LPL, MGLL, MOGAT1, MOGAT2, MOGAT3,
MTTP, P4HB, PLB1, PNLIP, PNLIPRP1, PNLIPRP2, PNPLA3, PNPLA4, SLC27A1
